female germline ring canal formation, actin assembly
Drosophila melanogaster, Gene Ontology annotations

Recruitment and organization of actin filaments in female germline ring canals.

Identifier: GO:0008302
Parent terms: is a actin filament organization; part of female germline ring canal formation
Aspect: biological process
Evidence codes: IMP mutant phenotype; TAS traceable author statement

Genes annotated directly (3):
- cher (cheerio): involved in, IMP PMID:10477759; IMP PMID:10556087
- hts (hu li tai shao): involved in, IMP PMID:1340461; TAS PMID:9012516
- Src64B (Src oncogene at 64B): involved in, IMP PMID:11854310
